Organism: Rattus norvegicus
Source: Gene Ontology annotations
Aspect: molecular function
Evidence codes: ISO sequence orthology

Shown not to apply (1):
- Gmppa (GDP-mannose pyrophosphorylase A): enables, ISO

GO term: mannose-1-phosphate guanylyltransferase (GTP) activity
Catalysis of the reaction: alpha-D-mannose 1-phosphate + GTP = diphosphate + GDP-alpha-D-mannose.
Identifier: GO:0004475
Synonyms: GTP:mannose-1-phosphate guanylyltransferase activity
Parent terms: is a guanylyltransferase activity
